# mean corpuscular hemoglobin

Organism: Homo sapiens
Source: Harmonizome dataset GAD Gene-Disease Associations
Set type: disease
Association: gene-disease associations curated from genetic association studies
Measurement: genetic association by data aggregation from genome-wide association and other genetic association studies

The MCH is the average mass of hemoglobin per red blood cell in a sample of blood and is calculated by dividing the total mass of hemoglobin by the RBC count (Experimental Factor Ontology, EFO_0004527)

Genes (11):
- BYSL (bystin like)
- CCND3 (cyclin D3)
- CITED2 (Cbp/p300 interacting transactivator with ED-rich tail 2)
- FAM234A (family with sequence similarity 234 member A)
- GCDH (glutaryl-CoA dehydrogenase)
- HBS1L (HBS1 like translational GTPase)
- MYB (MYB proto-oncogene, transcription factor)
- RCL1 (RNA terminal phosphate cyclase like 1)
- SLC17A3 (solute carrier family 17 member 3)
- TFRC (transferrin receptor)
- TMPRSS6 (transmembrane serine protease 6)
